# fatty acid activation

Organism: Saccharomyces cerevisiae
Source: YeastCyc, ConsensusPathDB

Genes (4):
- FAA1 (long-chain fatty acid-CoA ligase FAA1)
- FAA2 (medium-chain fatty acid-CoA ligase FAA2)
- FAA3 (long-chain fatty acid-CoA ligase FAA3)
- FAA4 (long-chain fatty acid-CoA ligase FAA4)
